Organism: Gallus gallus
Source: Gene Ontology annotations
Aspect: molecular function
Evidence codes: IBA biological aspect of ancestor; IEA electronic annotation; ISS sequence or structural similarity

Genes annotated directly (4):
- EPHA1: enables, IEA
- EPHA4: enables, IBA; IEA; ISS
- EPHB1: enables, IBA; IEA; ISS
- EPHB2: enables, IBA; IEA; ISS

Genes annotated directly: enables, IBA (9):
EPHA10, EPHA8, EPHA3, EPHA2, EPHB3, EPHB6, EPHA5, EPHA6, EPHA7

GO term: transmembrane-ephrin receptor activity
Combining with a transmembrane ephrin to initiate a change in cell activity.
Identifier: GO:0005005
Synonyms: transmembrane-Eph receptor activity
Parent terms: is a ephrin receptor activity
